# ATF3 (activating transcription factor 3) (part 1 of 6)

Organism: Homo sapiens
Source: UniBind robust binding sites
Method: ChIP-seq peaks with a well-placed motif match, within 1000 bases of a transcription start site; from most of the collection's experiments

Genes with a site, most supported first (15459):
GZF1, ETFDH, C4orf46, KLHL12, ENKUR, ENSG00000279243, COQ7, COQ7-DT, HERPUD1, AP2B1, ZNF460, ZNF460-AS1, BCL6, ENSG00000289331, ENSG00000290021, ATG5, NSMCE2, WASHC5, TRMO, AL499604.1, MRPS15, ADAR, GHITM, AP000769.6, MAGOHB,
SLC38A2, SLC38A2-AS1, RPS29, RN7SL1, RN7SL2, AL627171.1, ENSG00000282885, ACD, PARD6A, ENSG00000260498, PLEKHH3, BRCA1, RECQL5, SAP30BP, USP36, TIMM44, AC010336.8, CCDC9, AC008532.1, TBC1D17, AKT1S1, AC074286.1, AP5S1, RCAN1, Z82244.1,
ATG7, ACOX3, EIF4E, CAMK2D, ZBED3, ZBED3-AS1, PDE8B, CDKL3, UBE2B, ENSG00000273345, LOC105377730, WHR1, DXO, ENSG00000196295, CHILL1, PUM3, ENSG00000289552, AOPEP, AL157936.1, EIF2S3, ISG15, HES4, CAMTA1, ENSG00000237436, PEF1,
ENSG00000235790, AC114488.3, STK40, DUSP23, OLMALINC, ENSG00000289301, NOLC1, TRUB1, NUP98, PGAP2, ZNHIT2, AP003068.3, ENSG00000278952, NEAT1, RPS6KB2, PAK1, AP003680.1, UBE4A, DDIT3, LOC128125814, PTPN11, COQ5, AL049839.3, AL118558.3, ENSG00000289482,
KNL1, CHAC1, HAUS2, LRRC57, ENSG00000285942, SNAPC5, MIR4512, N4BP1, ENSG00000289119, DDX19B, ATXN1L, ZZEF1, CYB5D2, TNFAIP1, IFT20, SLFN12, RPL23, SNORA21, EIF1, NBR2, FDXR, SGTA, POP4, RBM42, PLD3,
C19orf47, LDAH, PPIG, NFE2L2, AC079305.1, RHBDD1, ENSG00000290086, TRIB3, SNX5, MGME1, XBP1, SETD5, RPP14, HTD2, RPL24, ENSG00000244119, UMPS, ENSG00000288713, RAB7A, SLC33A1, ENSG00000284952, LOC105374174, TRMT44, RFC1, LIAS,
RPL9, COX18, SMARCAD1, SMARCAD1-DT, SLC9B1, SCLT1, C4orf33, SLC7A11, ANAPC10, ABCE1, ENSG00000285713, BDP1, ZFAND3, RPA3, NUP42, CYCS, CREB5, OGDH, PURB, AC004854.2, ENSG00000289177, GTF2IRD1P1, PDAP1, BUD31, LUC7L2,
FMC1, FMC1-LUC7L2, RANBP6, APTX, NFX1, SECISBP2, TBL1X, USP9X, LINC02606, MFN2, AL096840.2, CLIC4, S100PBP, YARS1, NSUN4, EPS15, TXNDC12, BTF3L4, AHCYL1, VPS45, ENSG00000285184, AC092803.1, AC092803.4, ATF3, MRPL55,
GOT1, GOT1-DT, AC124276.1, HPS5, GTF2H1, ALKBH3-AS1, AC087521.3, PPP2R5B, CDCA5, ZFPL1, ENSG00000290057, ENSG00000289883, CEP57, GABARAPL1, SLC38A4-AS1, TUBA1C, ENSG00000258101, ESYT1, AC034102.6, STAT6, ARHGAP9, MARS1, CDK4, TBC1D15, METTL25,
CCDC59, MVK, MMAB, MAPKAPK5, MAPKAPK5-AS1, ENSG00000292259, VPS37B, NOC4L, DDX51, ZNF268, BRCA2, ZAR1L, ENSG00000170919, PARP2, AL355075.4, RPPH1, NUBPL, ENSG00000257155, TRMT5, SLC38A6, RSL24D1, ALG1, NAGPA, SIAH1, RNF166,
CTU2, ENSG00000288748, ENSG00000288929, PFAS, UBB, NF1, MIR4733HG, MIR4733, ATP5MC1, SEPTIN9, CBX4, MAFG, MILIP, NEDD4L, VPS4B, CNDP2, ILF3, ILF3-DT, RFX1, AC022098.4, ENSG00000273654, HAUS5, HAUS5-DT, WDR62, THAP8,
FOSB, SPHK2, C19orf48P, AC020922.4, RHOQ, ATP6V1E2, RTN4, LOC105369167, APLF, FBXO48, TMEM127, NBEAL1, XRN2, AL117332.1, CEBPB-AS1, Z82244.2, ST13, XPNPEP3, DPH3, OXNAD1, LZTFL1, AC099782.2, GBE1, TMEM39A, HSPBAP1,
ACAD9, ACAD9-DT, ANKRD17, CCNI, ENSG00000289496, EXOSC9, AC078850.2, CLCN3, LARP1, DUSP1, RNF44, CANX, H4C5, HCG20, BRD2, TAF11, ULBP1, GARS1, TRIP6, MIR6875, CTSB, SARAF, AC044849.1, ENSG00000290028, ZBTB10,
Y_RNA, NDUFB6, IARS1, ELP1, ABITRAM, LOC124900275, PHPT1, ENSG00000288873, TBC1D25, GLA, HNRNPH2, ALG13, STEEP1, CUL4B, CASP9, ZNF593, C1orf232, MAGOH, MAGOH-DT, LRIF1, AL360270.3, CDC42SE1, HAX1, GBA1, LMNA,
ENSG00000289593, LOC124900414, RNU5A-8P, LINC02608, CREM, DDX21, PPA1, USP54, AC091564.6, ZNF143, ZNF143-AS1, CNOT12, AP000781.1, ZFP91, ENSG00000255073, SLC25A45, CLPB, BIRC2, ENSG00000288833, C11orf65, POGLUT3, LRRC23, NECAP1, ENSG00000279865, APOLD1,
PCBP2, MYL6, MYL6B-AS1, SHMT2, AC137834.2, KICS2, ENSG00000243024, AC135279.4, SOCS2, SOCS2-AS1, ALDH1L2, PSMD9, ENSG00000256950, AC069503.4, TPT1, CDADC1, ENSG00000288743, PRECSIT, PNP, MBIP, AL132857.1, MIDEAS, WARS1, WDR25, ISL2,
ISG20, TNFRSF12A, CLDN6, TRAP1, UBN1, GLYR1, LYRM1, DCUN1D3, ERI2, GPT2, DUS2, DDX28, AARS1, DDX19A, DDX19A-DT, MTHFSD, FLJ30679, ANKRD11, GABARAP, ENSG00000279641, LINC03146, ORMDL3, CALCOCO2, DDX5, CEP95,
PYCR1, CHMP1B, SKA1, TCF3, CHAF1A, MRPL4, HACL2, CCDC124, IQCN, MIR4530, ZC3H4, EMP3, RPL18, RPL13A, FOSL2, ACTR1B, LOC124900516, WDR75, ENSG00000288866, EIF2S2, ZNF335, AL161937.1, LINC01275, LINC01270, BTG3-AS1,
ABCG1, WDR4, ENSG00000223797, ENSG00000184220, ZBTB11, ZBTB11-AS1, SENP2, DNAJB11, TBCCD1, AC117469.1, AASDH, ENSG00000269921, FAM13A, MTTP, TRMT10A, ENSG00000291201, MRPS30, MRPS30-DT, JMY, AC123595.1, LUCAT1, Metazoa_SRP, ARL14EPL, SYNPO, TTC1,
HMGB3P22, GFOD1, TUBB, GTPBP2, LINC02542, ENSG00000287044, TNFAIP3, ENSG00000237499, ENSG00000229017, AIG1, IGF2R, PACRG, PRKN, AP5Z1, DAGLB, ENSG00000244167, IFRD1, LOC128031837, ENSG00000288640, LINC-PINT, ABCF2, ABCF2-H2BK1, SLC39A14, CLU, ENSG00000253819,
RNF139, RNF139-DT, TRIB1, BRD10, MIR4665, KDM4C, ENSG00000289123, ZNF367, AL133477.2, TSTD2, NCBP1, MSANTD3, GSN, CARD9, ENSG00000289701, RERE, MTHFR, UBR4, ZBTB40, STX12, AL020997.2, THRAP3, RLF, JUN, ENSG00000290013,
CTH, F3, ENSG00000288736, S100A2, RPS27, UBAP2L, LTAP1, ZBTB37, GAS5, CACYBP, LOC105371622, ENSG00000234041, TMEM9, PPP1R15B, ENSG00000288934, C1orf74, ENSG00000227925, LINC01132, ENSG00000289377, DESI2, VIM, NRBF2, JMJD1C, DDIT4-AS1, ENTPD1-AS1,
ITPRIP, PSTK, FANK1-AS1, PPP2R2D, RPLP2, CTSD, RRM1, COX6CP5, CSTF3, CSTF3-DT, NAT10, LINC02739, ENSG00000255139, SLC3A2, COX8A, ENSG00000256100, RELA, RELA-DT, DLG2, FAM76B, YAP1, CFAP68, FDXACB1, ENSG00000258529, ING4,
AC125494.1, AC087239.1, ENSG00000289928, CCDC91, AC022364.1, SLC38A1, AC008083.2, MAP3K12, SPRYD4, TSPAN31, METTL1, EEF1AKMT3, ENSG00000257921, CTDSP2, SLC35E3, LINC01619, ZCCHC8, AC127002.2, MIR5188, RAN, RPL21, ENSG00000234772, ENSG00000275294, LNX2, ENSG00000186184,
DLEU2, DHRS12, ENSG00000231856, ERCC5, CCNB1IP1, OSGEP, APEX1, ZNF219, AJUBA, FBXO34, FBXO34-AS1, PPM1A, ARG2, ZFYVE26, ENSG00000289340, CCNK, SETD3, KLC1, NIPA2, USP3, MAP2K1, MYO9A, SENP8, HEXA, HEXA-AS1,
ENSG00000260729, ARIH1, ENSG00000261423, ADPGK-AS1, PPCDC, ENSG00000286505, CHD2, RNPS1, ENSG00000260778, AMDHD2, CDIP1, ENSG00000245694, ATP6V0D1, ATP6V0D1-DT, ENSG00000260156, GLOD4, MRM3, PELP1, PELP1-DT, MIR6864, MIR6865, SLC16A13, DVL2, ELP5, CTDNEP1,
CCT6B, ZNF830, CWC25, MIR4727, LRRC3C, AC090844.2, NR1D1, RARA, RND2, DHX40, SLC25A19, P4HB, RNMT, MIMS1, TXNL1, NARS1, SERPINB8, LOC105372165, ENSG00000266304, ATP9B, ADNP2, CSNK1G2, YJU2B, MAP3K10, CIC,
SULT2B1, AC026803.2, ZSCAN5A, ZSCAN5A-AS1, YPEL5, ENSG00000239332, SPRED2, MXD1, CHMP3, AC017002.6, SLC35F5, ALS2, KANSL1L, AC006994.2, HDLBP, SEPTIN2, SDCBP2, SDCBP2-AS1, LZTS3, ENSG00000289183, HM13-AS1, ENSG00000237945, ZBTB21, ZNF295-AS1, HPS4,
SRRD, CHEK2, ZNRF3-AS1, TNRC6B, ACO2, SREBF2, PACSIN2, NCAPH2, LMF2, RAD18, GLYCTK, ARF4, ENSG00000272146, SLMAP, AC026341.1, CSTA, AC097105.1, CDV3, ZBTB38, ENSG00000271711, MFSD1, AC080013.5, EIF4G1, ENSG00000197099, ATP5ME,
MYL5, CPEB2-DT, SNORA26, DANCR, LOC107986281, MIR4449, SGMS2, ANK2, SYNPO2, GTF2IP12, ENSG00000291203, NOAZFP, TRIM2, DDX60L, ENSG00000250106, IPO11, TNPO1, HEXB, AC123595.2, YTHDC2, LMNB1, TGFBI, ETF1, ENSG00000289155, GNPDA1,
C6orf62, LINC02828, H4C2, ABT1, POLR1H, POLR1HASP, ENSG00000278773, HCG27, AL662844.4, BLTP3A, CMTR1, DST, UBE2J1, MAP3K7, NCOA7, HINT3, SF3B5, SUN1, SKAP2, MATCAP2, ANLN, UPP1, ENSG00000105793, ENSG00000280440, BET1,
COG5, ENSG00000224897, UBE2H, ENSG00000244036, GALNT11, ERLIN2, LOC102723701, POLR2K, SYBU, ENSG00000253227, LURAP1L-AS1, ENSG00000289159, UBQLN1, UBQLN1-AS1, NINJ1, AL359636.1, AL359636.2, SLC25A25, LRRC8A, KYAT1, NUP188, DOLK, LINC01503, TMSB4X, KLHL15,
ARMCX3, ZMAT1, FUNDC2, LINC01409, ENSG00000291215, AL139287.1, SSU72, SSU72-AS1, ENO1, ENO1-AS1, CLCN6, BX284668.6, ENSG00000290122, CDC42, ENSG00000285752, SLC9A1, SPOCD1, PSMB2, TRAPPC3, MAP7D1, INPP5B, RRAGC, RRAGC-DT, NFYC, LOC107984948,
RNU5D-1, AL513218.2, CC2D1B, SPATA1, GNG5, GTF2B, STRIP1, LOC105378895, BCAS2, NRAS, GABPB2, ZNF687, ZNF687-AS1, FLAD1, TAGLN2, AL390718.1, LAMC1, RGL1, TSEN15, DENND1B, AL513314.1, BROX, AIDA, C1orf35, GUK1,
B3GALNT2, ZBTB18, ENSG00000289055, MANCR, SKIDA1, THNSL1, ZNF438, MARCHF8, ADK, ENSG00000225652, GLUD1, GPAM, TACC2, AC068580.1, ENSG00000250644, SLC67A1, CARS1, AC108448.3, PPFIBP2, LINC02709, LOC124902629, ENSG00000289919, TEAD1, ENSG00000289990, CELF1,
STX3, CCDC86, AP000777.2, B3GAT3, NAA40, ARL2, ARL2-SNX15, MALAT1, AP000769.2, ZNRD2, ENSG00000260233, RCE1, CDK2AP2, ENSG00000289343, NDUFV1, NDUFV1-DT, NUMA1, LRRC51, LRTOMT, LAMTOR1, ENSG00000255507, RAB30, RAB30-DT, CREBZF, PICALM,
BIRC3, DDX10, ENSG00000254638, RNU7-187P, SIK3, AP000936.1, ITFG2, ITFG2-AS1, ENSG00000258325, SLC2A14, ENSG00000290484, DUSP16, PYROXD1, AC022509.4, ENSG00000255968, AMN1, AMN1-AS1, RPAP3, ENSG00000257433, RAPGEF3, SLC48A1, ATF1, HOXC10, ENSG00000251151, ENSG00000273049,
CD63, CD63-AS1, INHBE, XPOT, TBK1, RAB21, ATP2B1, ATP2B1-AS1, BTG1, ENSG00000245904, WSB2, LOC105370024, LINC02985, VPS33A, ENSG00000256861, ENSG00000257097, UBC, KBTBD7, NAA16, UCHL3, ENSG00000261553, ENSG00000290808, ARHGEF7, AL353704.1, PIP4P1,
TRAJ8, TRAJ7, DHRS1, NOP9, CFL2, PNN, KLHL28, TOGARAM1, DAAM1, EIF2S1, FCF1, AREL1, JDP2, ENSG00000259319, IRF2BPL, AC007686.3, TTC7B-AS2, ZNF839, EMC4, SHC4, TRPM7, LOC128092252, TLN2, AC007950.2, PDCD7,
ADPGK, PRC1, TBL3, ENSG00000277602, ATP6V0C, ENSG00000259784, BMERB1, VPS35L, THUMPD1, CD2BP2, ENSG00000260219, PRR14, STX4, ARMC5, AC026471.1, ENSG00000288753, SLC38A7, AP1G1, CMC2, CENPN, ENSG00000286221, COTL1, AC126696.1, ZC3H18, ENSG00000289151,
MIR22HG, WDR81, SERPINF1, ENSG00000215067, RNASEK, CNTROB, TRAPPC1, MED9, SREBF1, SMCR8, TOP3A, MAP2K3, SYNRG, AC243585.2, CASC3, PSME3, LRRC59, ANKRD40, TMEM100, CCDC47, DDX42, SEC14L1, ENSG00000262001, DLGAP1-AS6, GNAL,
AP005137.2, BCL2, ENSG00000264116, TMEM259, RNU6-2, FAM174C, GNA15-DT, UBXN6, DPP9, PTPRS, ENSG00000289543, GPR108, ENSG00000167774, RPS28, NDUFA7, ZNF266, ENSG00000287275, ZNF426, ZNF426-DT, PDE4A, RAD23A, ENSG00000267598, JUND, MIR3188, COPE,
DDX49, AC092067.1, TMEM147, TMEM147-AS1, ECH1, PAF1, MED29, COQ8B, ERCC1, SLC1A5, LOC124904731, ENSG00000278999, PLA2G4C, BAX, SCAF1, NR1H2, JOSD2, PRPF31, TFPT, ZNF543, ZNF274, NOL10, RN7SL832P, DNAJC27, DNAJC27-AS1,
MPV17, CALM2, ENSG00000273269, CCT4, VAMP5, ST3GAL5, REV1, RPL31, AC016738.1, RNU4ATAC, ENSG00000265451, PLEKHB2, UBXN4, OSGEPL1, OSGEPL1-AS1, COQ10B, ENSG00000290905, SNORD70B, AC122136.1, CNPPD1, RETREG2, GIGYF2, HDAC4, HDAC4-AS1, NDUFA10,
ID1, ENSG00000289875, TRPC4AP, WFDC3, DNTTIP1, LTN1, DYRK1A, TRMT2A, RANBP1, ENSG00000236054, TOM1, AL008635.1, MYH9, MICALL1, MAFF, JOSD1, MRTFA, TBC1D22A, TUBGCP6, ENSG00000288871, EMC3, ENSG00000291224, FANCD2, ENSG00000291078, RPL32,
NKIRAS1, AZI2, ZCWPW2, ENSG00000287774, LOC105377035, KIAA1143, KIF15, SACM1L, ENSG00000230530, MAP4, SHISA5, P4HTM, IMPDH2, AC137630.3, MON1A, RBM15B, ABHD14B, PBRM1, ATXN7, SLC35A5, ATG3, TPRA1, AMOTL2, IL20RB, SLC25A36,
ENSG00000285558, RNF13, SIAH2, ENSG00000289005, CCNL1, SOX2-OT, MAP3K13, ZNF721, PIGG, NELFA, PACRGL, LINC02265, RNA5SP160, OCIAD1, ANKRD17-DT, GPAT3, ENSG00000284968, UBE2D3, GAR1, GAR1-DT, ENSG00000243280, ZGRF1, LARP7, SH3D19, GATB,
ENSG00000288637, PLRG1, AC074194.1, IRF2, IRF2-DT, AC099343.4, AC084871.1, TARS1, ENSG00000249572, RAI14, NADK2, ANKRA2, UTP15, HOMER1, ARRDC3-AS1, LMNB1-DT, AFF4, AFF4-DT, CDC25C, ENSG00000120709, HSPA9, CTNNA1, VTRNA1-1, ENSG00000292256, LARS1,
ENSG00000288737, AC110011.1, CLTB, HNRNPH1, MIR4645, TGILR, AL138831.2, ENSG00000288904, CAP2, NUP153, ENSG00000272269, H4C8, ENSG00000289447, AL645941.3, CUTA, SNRPC, KCTD20, PXT1, BYSL, MED20, ENSG00000288721, MAD2L1BP, LOC105375070, GCLC, CEP162,
TUBE1, FAM229B, CENPW, PPIL4, ZFAND2A, ZFAND2A-DT, KLHL7, ENSG00000230658, NUDCD3, FASTKD4, LANCL2, GUSB, POM121, ZKSCAN1, HBP1, DUS4L, DUS4L-BCAP29, ENSG00000279086, ING3, POT1, BRAF, REPIN1, ENSG00000248538, ENSG00000253695, PINX1,
VPS37A, CNOT7, CHMP7, LINC03042, ADAM9, TM2D2, PDE7A, ENSG00000272192, LAPTM4B, ZNF706, KLF10, ENSG00000289653, ENSG00000251003, RN7SL329P, PVT1, PHF20L1, SPATA31G1, TMEM8B, HINT2, RNF38, CKS2, MIRLET7A1HG, AL359710.1, C5, RBM18,
MRRF, RC3H2, AL161731.1, ZBTB43, NUP214, MED27, RNU6-800P, GEMIN8, TAB3, DDX3X, ZNF182, SPACA5, WDR45, ENSG00000288053, PHF8, TSR2, OGT, PGK1, PABIR3, MMGT1, SLC9A6, IKBKG, ATAD3A, MIB2, AL691432.2,
CDK11A, ENSG00000227775, GNB1, AL590822.1, ENSG00000232912, SLC25A33, AL354956.1, AGTRAP, DHRS3, AC254633.1, ENSG00000288927, EMC1-AS1, LINC00339, LINC01635, ENSG00000289694, DHDDS, SESN2, MECR, IQCC, ENSG00000224066, BSDC1, MIR6732, GNL2, AL513220.1, ZFP69B,
ZFP69B-DT, AL356379.2, FOXJ3, ATP6V0B, ENSG00000285649, PLK3, DYNLT4, BTBD19, ENSG00000290041, MAST2, CDKN2C, NRDC, RPSAP65, DEPDC1-AS1, PKN2, PKN2-AS1, GBP2, TMED5, CCDC18, RBM15, RBM15-AS1, ST7L, CAPZA1, LRIG2, LRIG2-DT,
RNVU1-8, BOLA1, RPRD2, MCL1, ENSA, LOC112268239, CHTOP, ENSG00000271853, AL162258.2, IL6R, UBE2Q1, MIR9-1HG, TIPRL, PRRC2C, DNM3, ARPC5, RO60, UCHL5, TMEM183A, SNRPE, AC244034.2, MIA3, AC099066.1, SDE2, ENSG00000289341,
TRIM11, NUP133, ENSG00000223635, AL360006.1, SLC35F3, LINC01348, LYST, LINC01347, HNRNPU, NSUN6, RN7SKP241, ARHGAP12, EPC1, HNRNPF, ZNF22-AS1, ZNF22, HK1, DNAJC9, DNAJC9-AS1, ENSG00000288559, PRXL2A, IFIT2, IFIT3, TNKS2, TNKS2-DT,
BTAF1, TCTN3, AL355490.2, SLC25A28, ENSG00000260475, BORCS7, ENSG00000270316, AL358790.1, GSTO1, GSTO2, EIF3A, ENSG00000289126, BAG3, AL731577.2, ENSG00000289280, JAKMIP3, INPP5A, ENSG00000289568, RNH1, PNPLA2, DUSP8, KRTAP5-AS1, TPP1, AMPD3, PRMT3,
RCN1, CD59, ENSG00000284969, LMO2, COMMD9, ACCS, MTCH2, BEST1, WDR74, SF1, ENSG00000269038, MRPL49, FAU, ENSG00000289259, KAT5, CLCF1, ENSG00000256514, AP003419.3, CCDC90B, ENSG00000255234, SYTL2, DCUN1D5, PTS, PAFAH1B2, SRPRA,
CCND2, ENSG00000285901, MLF2, LINC02366, SPX, BCAT1, ENSG00000255921, KRT80, KRT8, KRT18, ENSG00000257808, SCAT2, BLOC1S1, ENSG00000258311, MMP19, ERBB3, MYL6B, RNF41, COXFA4L2, TSFM, TBC1D30, GNS, ENSG00000288591, BEST3, LINC02882,
UQCC6, PWP1, SH2B3, ERP29, SDSL, RNF10, LOC128071547, RNF34, ZNF140, MIPEPP3, LOC101928764, PARP4, SLC7A1, ELF1, KBTBD6, KBTBD6-DT, SMIM2-AS1, NUFIP1, GPALPP1, LINC01198, FNDC3A, TUBGCP3, LAMP1, PCK2, CHMP4A,
ENSG00000254692, SEPTIN7P1, PNN-AS1, PRPF39, PRPF39-DT, ENSG00000289531, SAV1, ENSG00000289866, ZFP36L1, ENSG00000289626, BBOF1, ENTPD5, ALDH6A1, LIN52, AF111167.1, ATXN3, PPP2R5C, ENSG00000259088, ENSG00000279140, LOC105370777, CCDC32, RMDN3, USP8, ENSG00000259712, ANXA2,
RN7SL346P, SPATA41, CIAO3, UNKL, UQCC4, CLCN7, RPS2, ENSG00000255198, ENSG00000255513, SNORA78, NTHL1, TSC2, HAPSTR1, GSPT1, ABCA15P, ENSG00000283421, RBBP6, IL21R, SPNS1, ENSG00000261067, ENSG00000280211, AC026471.4, ADGRG1, ADGRG3, LOC388282,
CNOT1, VAC14, AC009053.2, PDPR2P, LOC112268165, OSGIN1, AC092127.1, MAP1LC3B, GALNS, TRAPPC2L, ZNF778-DT, VPS9D1, CENPBD1P, AFG3L1P, RPA1, SMYD4, BACC1, AC104024.3, NSRP1, AC104984.2, hsa-mir-423, MIR423, MIR3184, ENSG00000265118, ZNF207,
MIR632, RFFL, MIEN1, NBR1, ENSG00000267002, ENSG00000267340, TMUB2, ASB16-AS1, GRN, AC015936.2, HOXB7, HOXB9, FAM117A, KAT7, MRPL27, EME1, SPAG9, NME1-NME2, NME1, TOM1L1, TRIM37, LOC124904039, TANC2, AC005972.3, AMZ2,
ENSG00000227036, MFSD11, SRSF2, SNHG20, SCARNA16, MIR6516, GAA, BAIAP2, SLC25A10, MCRIP1, THOC1, ENSG00000263884, NDC80, METTL4, ENSG00000177337, AC103987.2, MAPRE2, MEX3C, ENSG00000264845, PALM, C19orf25, AC012615.1, PIAS4, MYDGF, FUT3,
MIR6791, RAB11B, MIR4999, RAB11B-AS1, ZNF121, AC011446.3, SLC35E1, LOC105372295, ELL, LINC00662, MAP4K1, EIF3K, ZNF576, IRGQ, SRRM5, ZNF155, RELB, TRAPPC6A, BLOC1S3, VASP, PNMA8C, NAPA, PPP1R15A, IL4I1, ATF5,
NUP62, KCNC3, GARIN5A, EMC10, AC010327.5, AC010327.7, U2AF2, ZNF547, TRAPPC2B, ENSG00000268133, CHMP2A, KLF11, ENSG00000239899, MIR3681HG, AC012506.2, RPS13P4, GTF3C2, GTF3C2-AS2, IFT172, LINC03063, SRSF7, GEMIN6, FBXO11, LOC100506235, SLC1A4,
C1D, RNU6-105P, EXOC6B, FAHD2A, LOC105373496, TSLIG2, ENSG00000272994, NPHP1, ENSG00000237753, SLC20A1, DHRS9, HNRNPA3, AC079305.3, MIR4444-1, CHROMR, NUP35, CASP10, CASP8, FN1, ENSG00000230695, ENSG00000234193, SCG2, ARMC9, CAPN10, CAPN10-DT,
PRNP, BFSP1, LINC01431, CBFA2T2, RAB5IF, OSER1, OSER1-DT, SERINC3, ARFGEF2, GNAS, ENSG00000156273, SH3BGR, ENSG00000227702, PDXK, RRP1, ESS2, ENSG00000260924, ENSG00000289481, SNAP29, PI4KA, PPIL2, MB, ENSG00000235513, TEF, PHF5A,
LOC124905134, TRNT1, ENSG00000144455, ARL8B, ENSG00000228242, ENSG00000290044, SGO1, ENSG00000231304, NR1D2, RARB, TGFBR2, CLASP2, EIF1B, ENTPD3-AS1, LOC124906232, ARIH2, ARIH2OS, LOC124909376, ACY1, PHF7, BAP1, GNL3, RFT1, DENND6A, DENND6A-DT,
TRMT10C, PCNP, QTRT2, CCDC191, ZBTB20, KLF15, MCM2, ENSG00000289351, RNF7, HPS3, LOC101928105, DNAJC19, IGF2BP2, SENP5, ENSG00000289446, FAM193A, MED28, MED28-DT, ENSG00000250815, ENSG00000283156, ENSG00000290817, RUFY3, CXCL2, ENSG00000289241, FRAS1,
H2AZ1, ENSG00000245322, CENPE, METTL14, METTL14-DT, CCNA2, LINC02615, FBXW7, MIR4453HG, MIR4453, NAF1, PALLD, AC080188.1, ENSG00000249539, CLPTM1L, ENSG00000286388, ICE1, ICE1-DT, NUP155, RIMOC1, NIM1K, TMEM267, AC114956.3, ANKRD55-AS1, CDK7,
AK6, RAD17, TAF9, CAST, CHD1, LOC100289230, DMXL1, ENSG00000249494, CEP120, FNIP1, ENSG00000273217, ENSG00000279584, RAD50, GDF9, UQCRQ, ENSG00000288758, PPP2CA, MIR3661, ENSG00000272772, ENSG00000270177, SPATA24, DCTN4, ATP6V0E1, AC008443.9, SNORD96A,
TUBB2A, LNC-LBCS, CDKAL1, LOC105374971, ENSG00000288851, ZNF165, ENSG00000286819, Z98745.2, MDC1, ARMC12, ENSG00000232909, SLC35B2, CDC5L, RPL36P10, PTP4A1, AL135905.1, LOC128125822, EEF1A1, ZNF292, LOC124901355, BACH2, ENSG00000260271, PRDM1, TBC1D32, AHI1,
AHI1-DT, PDE7B-AS1, HECA, ENSG00000289851, DCPH1, RMND1, SRP72P2, TMEM181, AL627422.2, ITGB8, AQP1, BBS9, C7orf25, SEPTIN7P2, ENSG00000291208, MRPS17, ASL, AC211476.2, CLDN12, ENSG00000273299, ASNS, LMTK2, ACHE, LINC02577, CAV2-DT,
CALD1, TRBV5-5, ENSG00000286171, AC073140.2, MIR3926-1, MIR3926-2, LONRF1, NUDT18, MIR6876, BNIP3L, SDAD1P1, ADRA1A, ENSG00000233170, EIF4EBP1, ENSG00000253330, SDCBP, CHMP4C, SNX16, LINC02235, LRRCC1, CA13, ENSG00000258256, OSGIN2, RNU6-925P, MTDH,
AP002982.2, ENSG00000253669, SLC25A32, DCAF13, ENSG00000248050, PCAT2, ENSG00000254275, NDRG1, SLC45A4, LINC02851, IFT74, PLAA, UBAP2, RN7SKP114, ENSG00000288949, UBAP1, ZBTB5, KLF9, TMC1, NFIL3, AL133477.3, RAD23B, RGS3, ATP6V1G1, LOC107987014,
AL513122.2, ENSG00000289285, FUBP3, PNPLA4, ENSG00000285679, TCEANC, SYAP1, GK, UXT, UXT-AS1, JPX, ENSG00000274430, ENSG00000276784, SRPX2, AL035427.1, ENSG00000223546, SDF4, B3GALT6, ATAD3B, VAMP3, TNFRSF9, KIF1B, SH2D5, AL663074.1, GALE,
MIR4425, STMN1, MIR3917, GPR3, DNAJC8, LINC01778, RN7SL371P, KHDRBS1, ENSG00000290045, ZMYM1, PPT1, KDM4A, ENSG00000284989, EFCAB14-AS1, TTC39A, COA7, ENSG00000237352, DEPDC1, LOC101928334, AL450468.2, HJV, PRPF3, MLLT11, RIIAD1, ENSG00000238279,
EFNA1, IFI16, ENSG00000232879, DEDD, SDHC, FCRLB, MGST3, CD247, PRDX6, PRDX6-AS1, DARS2, CENPL, NIBAN1, TPR, ODR4, ELF3, ZC3H11A, ZBED6, CD55, UTP25, NEK2, NEK2-DT, ENSG00000229016, EPRS1, DUSP10,
HHIPL2, CAPN2, PYCR2, ENSG00000255835, LINC01703, CDC42BPA, IBA57, AL139288.1, AGT, LOC124904546, PCNX2, ENSG00000251508, AL161640.1, ENSG00000258082, BX323046.1, KLF6, ENSG00000288755, ENSG00000233117, NET1, AL513128.3, OTUD1, AL512603.2, KIAA1217, ENSG00000228667, MASTL,
YME1L1, ITGB1-DT, OGDHL, AC069547.2, AL133551.1, SLC25A16, VPS26A, ZNF503, ZNF503-AS2, CCSER2, MINPP1, PTEN, KIF20B, AL157400.3, MYOF, FRA10AC1, ZFYVE27, MIR4482, SMC3, SHOC2, BBIP1, CACUL1, ENSG00000226900, DEAF1, CD151,
AP2A2, TAF10, TMEM41B, RNF141, IRAG1-AS1, CALCB, TMEM86A, DDB2, LPXN, ENSG00000280010, TMEM258, FEN1, MIR611, RAB3IL1, UBXN1, TMEM179B, PPP1R14B, PPP1R14B-AS1, SYT12, MIR6860, RAD9A, ALDH3B1, C11orf24, LOC105369363, FADD,
DHCR7, UVRAG, TSKU, TENM4-AS1, CUL5, AP003307.1, USP2-AS1, STT3A, ENSG00000149557, CHEK1, ENSG00000288907, RPUSD4, SIRAL1, FOXRED1, KDM5A, CCDC77, NINJ2, WNK1, FOXM1, RHNO1, ZNF384, ENSG00000289303, DENND5B, BICD1, BICD1-AS1,
ENSG00000273015, ENSG00000257906, ENSG00000269514, CCNT1, DAZAP2, NR4A1, TNS2-AS1, IGFBP6, ITGA5, MIRLET7I, LINC01465, MIRLET7IHG, AC048341.2, ENSG00000256083, YEATS4, RAB3IP, OSBPL8, ENSG00000257526, AC138123.1, SCYL2, DEPDC4, TXNRD1, SLC41A2, ISCU, TMEM116,
PLBD2, SPRING1, RNFT2, ENSG00000290033, CIT, SPPL3, ENSG00000286493, C12orf43, ENSG00000286586, RSRC2, GTF2H3, EIF2B1, AC079949.3, LATS2, LINC00426, HMGB1, USPL1, TEX26-AS2, HSPH1, N4BP2L2, STARD13, RFC3, CCDC169, CCDC169-SOHLH2, RUBCNL,
RNY4P9, ENSG00000176124, CCDC70, UGGT2, ENSG00000285448, ENSG00000234168, TMTC4, ADPRHL1, ENSG00000256221, ENSG00000259003, ENSG00000259054, ABHD4, AC243965.2, NRL, MDP1, ENSG00000260669, SDR39U1, ENSG00000258744, ENSG00000151327, PPP2R3C, FBXO33, LOC105370460, ENSG00000214900, VCPKMT, SOS2,
DMAC2L, AL163953.1, ZBTB25, ZBTB1, ENSG00000289208, AL133313.1, AC004817.2, TMED10, AL691403.2, TTLL5, ERG28, ADCK1, ENSG00000284959, GTF2A1, GTF2A1-AS1, STON2, TDP1, ENSG00000275198, BTBD7, UNC79, AL158800.1, RNU1-47P, EVL, BAG5, NOP10,
NUTM1, RPUSD2, EIF3J, EIF3J-DT, MAPK6, LEO1, ARPP19, SMAD3, RNU6-1, KIF23-AS1, SIN3A, CIMAP1C, HMG20A, PEAK1, EFL1, CPEB1, WDR90, ENSG00000228201, TSR3, GNPTG, SYNGR3, AC005606.2, SNX29, NPIPB2, PARN,
AC026401.2, USP31, AC133552.5, KATNIP, GTF3C1, CLN3, ENSG00000261832, NUPR1, SH2B1, TUFM, ENSG00000198106, ENSG00000289029, ALDOA, AC093512.1, DCTPP1, FBRS, PHKG2, SETD1A, AC135048.3, AC135050.5, PLEKHG4, RIPOR1, CTCF, LOC100505942, WWP2,
PDPR, CMTR2, LOC102723786, ZNF23, ENSG00000247324, DOC2B, CLUH, AC005696.1, DHX33, ENSG00000262099, SPICP3, SENP3, CTC1, AC005703.2, SACK1G, B9D1, MFAP4, ALDH3A2, SPECC1, USP22, AC138207.4, LRRC37B, ENSG00000264300, ENSG00000267321, PSMD3,
KRTAP2-4, MLX, ENSG00000261514, HDAC5, ENSG00000267446, AC068234.3, ENSG00000263293, SPOP, MBTD1, HLF, AKAP1, MSI2, VEZF1, RNF43, CLTC, AC091271.1, NOL11, BPTF, KPNA2, RNA5SP448, RAB37, WBP2, AC087289.5, MXRA7, MGAT5B,
CYTH1, C1QTNF1-AS1, ENDOV, RNF213-AS1, ARHGDIA, MYL12A, AP005329.3, TGIF1, NDUFV2-AS1, ANKRD12, RMC1, TRAPPC8, AC009831.1, MIR3929, RPS2P6, CTDP1, CTDP1-DT, AC068473.5, PTBP1, CIRBP, TIMM13, ZNF555, DOHH, EEF2, RPL36,
HSD11B1L, MICOS13, CATSPERD, LONP1, MCOLN1, PNPLA6, XAB2, PET100, ENSG00000268400, ENSG00000167807, FDX2, QTRT1, CCDC159, RAB3D, TMEM205, TRMT1, UBA52, C19orf12, ENSG00000289030, PEPD, SCN1B, LINC01531, ZNF540, SIRT2, NFKBIB,
SNRPA, ACTMAP, EGLN2, AXL, DMAC2, ZNF227, ENSG00000279407, KPTN, ENSG00000268061, TPRX2, LMTK3, DBP, PPFIA3, C19orf73, KLKP1, ENSG00000267905, ZNF577, ZNF649-AS1, BRSK1, ZNF304, AC005261.2, ZNF548, ENSG00000269533, RPL23AP79, EIPR1,
RNASEH1, RNASEH1-DT, ENSG00000286905, RRM2, LINC01376, MIR4757, HS1BP3, ZNF512, ENSG00000259080, ENSG00000227938, LOC100505774, TRMT61B, THADA, EPCAM, XPO1, RAB1A, PPP3R1, AC017083.1, AAK1, LBX2, LBX2-AS1, LOXL3, DOK1, ENSG00000232504, POLR1A,
PTCD3, EIF2AK3, ENSG00000281162, AC068282.2, IWS1, LINC02572, ENSG00000286957, FAM168B, ENSG00000229143, KIF5C, ACVR1, BAZ2B-AS1, TANK, ENSG00000224467, METAP1D, DLX2, DLX2-DT, PDK1, ENSG00000225205, FASTKD2, MDH1B, TNS1, LOC124907995, NUCLEOLIN, PTMA,
ATG16L1, SCLY, D2HGDH, AC114730.1, ADISSP, LOC128706665, AL158042.1, SEC23B, LINC00652, LCDR, ENSG00000279322, MCTS2, TM9SF4, AL121583.1, PHF20, RPN2, ENSG00000235408, SGK2, TNNC2, CTSA, SLC9A8, LINC01524, ADRM1, ENSG00000275437, TPD52L2,
ENSG00000290226, ZNF512B, MIR155, APP, MIS18A, IFNAR1, ENSG00000289238, LOC124905013, CLDN14-AS1, ENSG00000289221, HLCS, HLCS-AS1, TTC3, PIGP, VPS26C, AP001412.1, HSF2BP, RRP1B, ENSG00000182912, SUMO3, KLHL22, GUSBP11, ENSG00000290440, HSCB, MORC2,
HMOX1, CBX6, APOBEC3B, TMA7B, RANGAP1, TRCR1, MOV10L1, ENSG00000273272, ENSG00000289947, BHLHE40, BHLHE40-AS1, PPARG, RNU6-454P, RAB5A, EFHB, KLHL25P1, SLC25A38, AC104850.2, AC099541.1, TRAK1, C3orf86P, ZNF501, TMEM42, MIR564, ZNF589,
COL7A1, ENSG00000228350, GMPPB, ENSG00000280422, WDR82, NISCH, UQCC5, DCP1A, SPATA12, SCAANT1, ENSG00000285635, LOC124906343, TBC1D23, AC129803.1, ABI3BP, NFKBIZ, AC079382.2, DAGARR, SEC61A1, TMCC1, SRPRB, AC080128.2, ENSG00000288700, U2SURP, PLOD2,
ENSG00000279320, SERP1, LINC00881, ENSG00000289409, SKIL, AC061708.1, LINC02015, AC084211.1, AC092953.2, TRA2B, ACAP2, TM4SF19, ENSG00000273331, RNU6-821P, SLC49A3, TMEM128, ENSG00000289032, STX18, STX18-AS1, MRFAP1, WDR1, PI4K2B, RBPJ, SMIM14, SMIM14-DT,
AC095057.2, GUF1, COMMD8, LOC107986277, DCK, HNRNPD, ENSG00000272677, LIN54, C4orf36, CISD2, LOC105377366, SNHG8, SNORA24, PLK4, LOC101927259, PRMT9, NEK1, AC012055.1, AGA-DT, ACSL1, PDLIM3, MRPL36, RETREG1, SUB1, TTC33,
OXCT1, AC008875.3, ENSG00000249069, PIK3R1, CCDC125, POC5, ZCCHC9, CKMT2-AS1, MEF2C, MIR583, ENSG00000272523, ENSG00000289260, CSNK1G3, ENSG00000288766, SLC22A4, AC005355.1, CYSTM1, DIAPH1, ARHGAP26, AC010251.1, RBM22, SLC36A1, CREBRF, STC2, ENSG00000248996,
ENSG00000217746, GCNT2P1, AL022724.2, ENSG00000289863, GMNN, H3C2, ZNF184, AL021918.5, AL121944.1, ZSCAN31, ENSG00000289467, ENSG00000290051, ENSG00000204709, NEU1, SKIC2, NELFE, AL645941.1, CDKN1A, DINOL, MTCH1, GLO1, TOMM6, C6orf132, TBCC, HSP90AB1,
SCAT8, LMBRD1, MDN1, MIR587, CD164, AL359711.2, SLC60A2, SLC60A2-DT, HSF2, LOC100421775, AL355881.1, MAP7, ABRACL, ENSG00000236591, ENSG00000216621, RAET1K, MTHFD1L, ENSG00000223485, AC073957.1, CHLSN, SNX8, ENSG00000235944, ENSG00000291099, SNORA80D, USP42,
IGF2BP3, ENSG00000227014, MTURN, FKBP9, ENSG00000106540, AC004837.3, UBE2D4, SNHG15, GRB10, ELN-AS1, ENSG00000290729, VPS50, SEM1, BHLHA15, KPNA7, GNB2, MUC12-AS1, AC004917.1, DNAJB9, THAP5, ENSG00000004866, NDUFA5, GCC1, AHCYL2, CREB3L2,
ZC3HAV1, SSBP1, WEE2-AS1, RHEB, XRCC2, ESYT2, AC100861.2, SLC25A37, PPP2R2A, DCTN6, DCTN6-DT, ENSG00000233858, ATP6V1H, C8orf44, LACTB2, XKR9, ENSG00000285579, PARAIL, NDUFAF6, UQCRB, UQCRB-AS1, POP1, RIDA, RNF19A, NCALD,
EIF3E, LOC101927413, EIF3H, MAL2, HAS2-AS1, TMEM65, ENSG00000253438, PTK2, LY6K, ZC3H3, RN7SKP175, AC067930.8, EEF1D, TIGD5, ZNF34, ENSG00000224092, SMARCA2, VLDLR, VLDLR-AS1, CDC37L1, CDC37L1-DT, JAK2, C9orf72, AQP3, CREB3
